# Epithelial cell:Bladder

Organism: Homo sapiens
Source: Enrichr library CellMarker Augmented 2021
Set type: marker genes of a cell type
Resource: http://biocc.hrbmu.edu.cn/CellMarker/

Genes (97):
MUC5B SCNN1B PLEKHS1 ELMO3 CXCL17 CLDN4 TMEM61 FUT3 FXYD3 ALDH3B2 OVOL2 FOLR1 SPDEF MAPK15 RAB25 VTCN1 WFDC2 EPCAM C9orf152 RBBP8NL LAMC2 SACK1H SACK1E GRB7 ARHGEF16
BICDL2 MUC1 TMEM125 TFF3 GJB3 PRSS22 KRT18 EPS8L1 S100A14 MSLN CCNO MICALL2 CNOT12 CLDN3 C19orf33 PPP1R13L SLC44A4 MST1R ESRP1 FOXA1 TMEM54 CYB561 CRACR2B PRR15 NHSL3
EPS8L2 ELF3 CLDN7 CNKSR1 AGRN MUC4 TACSTD2 KRT7 CDC42BPG SSH3 KRT8 RHOV TFF1 CEACAM7 MISP MUC5AC CEACAM6 TJP3 SERINC2 HSPB1 CEACAM5 ITGB6 ATP2C2 TRIM29 PKP3
B3GNT3 AGR3 SCGB2A1 DUOXA2 EHF SDC1 FAM3D TMC4 KRT4 KLF5 KRT19 SFN SMIM22 C6orf132 SCNN1A PRR15L AGR2 PSCA LAMB3 KRT17 TSPAN1 ITGB4
